Gene list: Human enteric coronavirus 4408 spike protein (gene: S)
Species: Homo sapiens
Database: Enrichr library Virus-Host PPI P-HIPSTer 2020
Set type: human proteins that interact, or are predicted to interact, with a virus or viral protein
Resource: http://phipster.org/

Genes (13):
- BRD10 (bromodomain containing 10)
- BRD2 (bromodomain containing 2)
- BRD4 (bromodomain containing 4)
- BRDT (bromodomain testis associated)
- GSTP1 (glutathione S-transferase pi 1)
- ING3 (inhibitor of growth family member 3)
- ING4 (inhibitor of growth family member 4)
- ING5 (inhibitor of growth family member 5)
- MAFB (MAF bZIP transcription factor B)
- MTSS1 (MTSS I-BAR domain containing 1)
- MTSS2 (MTSS I-BAR domain containing 2)
- SHROOM1 (shroom family member 1)
- SKA2 (spindle and kinetochore associated complex subunit 2)
